protein histidine kinase binding
Escherichia coli K-12, Gene Ontology annotations

Binding to a protein histidine kinase.

Identifier: GO:0043424
Synonyms: histidine kinase binding; histidine-protein kinase binding; protein-histidine kinase binding
Parent terms: is a protein kinase binding
Aspect: molecular function
Evidence codes: IDA direct assay

Genes annotated directly (1):
- tar (methyl-accepting chemotaxis protein Tar): enables, IDA PMID:1326408
